Organism: Rattus norvegicus
Source: Alliance of Genome Resources disease annotations
Evidence codes: IEA electronic annotation

Associated genes (1):
- Hid1 (HID1 domain containing): implicated via orthology, IEA based on HID1 (Hsa)

Disease: developmental and epileptic encephalopathy 105
A developmental and epileptic encephalopathy characterized by onset of seizures and pituitary insufficiency in the first weeks or months of life with profoundly impaired development that has material basis in homozygous or compound heterozygous mutation in the HID1 gene on chromosome 17q25.
Identifier: DOID:0070391
Synonyms: DEE105; Developmental and Epileptic Encephalopathy 105 with Hypopituitarism; early infantile epileptic encephalopathy 105
Parent terms: is a autosomal recessive disease; is a developmental and epileptic encephalopathy; is a hypopituitarism
